Relations of Saccharomyces cerevisiae NAT5 in curated interaction databases, through Pathway Commons

NAT5 interacts with AAC1 (IntAct/BioGRID) [PMID 14517307, 16554755]; ARD1 (IntAct/BioGRID) [PMID 14517307, 16554755]; NAB2 (BioGRID) [PMID 19840948]; RPL3 (BioGRID) [PMID 17541948]; RPS3 (BioGRID) [PMID 17541948]; SSA1 (IntAct) [PMID 19536198]; SSA2 (IntAct) [PMID 19536198].
NAT5 is in a complex with AAC1 (IntAct) [PMID 11274203, 12890471, 14681455, 18615858]; ARD1 (IntAct) [PMID 11274203, 12890471, 14681455, 18615858].